Gene set: KEGG_VASOPRESSIN_REGULATED_WATER_REABSORPTION
Species: Homo sapiens
Database: MSigDB 2026.2.Hs, KEGG legacy pathways
Description: Vasopressin-regulated water reabsorption. In the kidney, the antidiuretic hormone vasopressin (AVP) is a critical regulator of water homeostasis by controlling the water movement from lumen to the interstitium for water reabsorption and adjusting the urinary water excretion. In normal physiology, AVP is secreted into the circulation by the posterior pituitary gland, in response to an increase in serum osmolality or a decrease in effective circulating volume. When reaching the kidney, AVP binds to V2 receptors on the basolateral surface of the collecting duct epithelium, triggering a G-protein-linked signaling cascade, which leads to water channel aquaporin-2 (AQP2) vesicle insertion into the apical plasma membrane. This results in higher water permeability in the collecting duct and, driven by an osmotic gradient, pro-urinary water then passes the membrane through AQP2 and leaves the cell on the basolateral side via AQP3 and AQP4 water channels, which are constitutively expressed on the basolateral side of these cells. When isotonicity is restored, reduced blood AVP levels results in AQP2 internalization, leaving the apical membrane watertight again.
Exact source: hsa04962

Members (44):
- CREB1 (cAMP responsive element binding protein 1)
- DCTN1 (dynactin subunit 1)
- NSF (N-ethylmaleimide sensitive factor, vesicle fusing ATPase)
- PRKACB (protein kinase cAMP-activated catalytic subunit beta)
- RAB5A (RAB5A, member RAS oncogene family)
- ADCY3 (adenylate cyclase 3)
- DYNC2H1 (dynein cytoplasmic 2 heavy chain 1)
- PRKACG (protein kinase cAMP-activated catalytic subunit gamma)
- AVPR2 (arginine vasopressin receptor 2)
- AQP4 (aquaporin 4)
- DYNC1H1 (dynein cytoplasmic 1 heavy chain 1)
- ARHGDIA (Rho GDP dissociation inhibitor alpha)
- DYNC1LI2 (dynein cytoplasmic 1 light intermediate chain 2)
- AQP3 (aquaporin 3 (Gill blood group))
- ADCY9 (adenylate cyclase 9)
- RAB11A (RAB11A, member RAS oncogene family)
- STX4 (syntaxin 4)
- DCTN4 (dynactin subunit 4)
- DCTN6 (dynactin subunit 6)
- CREB3L3 (cAMP responsive element binding protein 3 like 3)
- DYNC1I1 (dynein cytoplasmic 1 intermediate chain 1)
- RAB5C (RAB5C, member RAS oncogene family)
- ARHGDIB (Rho GDP dissociation inhibitor beta)
- RAB5B (RAB5B, member RAS oncogene family)
- VAMP2 (vesicle associated membrane protein 2)
- DCTN2 (dynactin subunit 2)
- RAB11B (RAB11B, member RAS oncogene family)
- DYNC1LI1 (dynein cytoplasmic 1 light intermediate chain 1)
- AVP (arginine vasopressin)
- PRKX (protein kinase cAMP-dependent X-linked catalytic subunit)
- CREB3 (cAMP responsive element binding protein 3)
- CREB3L1 (cAMP responsive element binding protein 3 like 1)
- PRKACA (protein kinase cAMP-activated catalytic subunit alpha)
- CREB3L4 (cAMP responsive element binding protein 3 like 4)
- CREB3L2 (cAMP responsive element binding protein 3 like 2)
- AQP2 (aquaporin 2)
- DYNC1I2 (dynein cytoplasmic 1 intermediate chain 2)
- DYNLL1 (dynein light chain LC8-type 1)
- DYNC2LI1 (dynein cytoplasmic 2 light intermediate chain 1)
- GNAS (GNAS complex locus)
- ADCY6 (adenylate cyclase 6)
- DYNLL2 (dynein light chain LC8-type 2)
- CREB5 (cAMP responsive element binding protein 5)
- DCTN5 (dynactin subunit 5)
